Pathway: Metabotropic glutamate receptor group I pathway
Species: Homo sapiens
Database: PANTHER Pathway, Enrichment Map gene sets
Identifier: P00041

Genes (23):
- GNA11 (G protein subunit alpha 11)
- GNAQ (G protein subunit alpha q)
- GRIK1 (glutamate ionotropic receptor kainate type subunit 1)
- GRIK5 (glutamate ionotropic receptor kainate type subunit 5)
- GRIN1 (glutamate ionotropic receptor NMDA type subunit 1)
- GRIN2A (glutamate ionotropic receptor NMDA type subunit 2A)
- GRIN2B (glutamate ionotropic receptor NMDA type subunit 2B)
- GRIN2C (glutamate ionotropic receptor NMDA type subunit 2C)
- GRIN2D (glutamate ionotropic receptor NMDA type subunit 2D)
- GRIN3A (glutamate ionotropic receptor NMDA type subunit 3A)
- GRINA (glutamate ionotropic receptor NMDA type subunit associated protein 1)
- GRM1 (glutamate metabotropic receptor 1)
- GRM5 (glutamate metabotropic receptor 5)
- HOMER1 (homer scaffold protein 1)
- ITPR1 (inositol 1,4,5-trisphosphate receptor type 1)
- PLCB4 (phospholipase C beta 4)
- PRKACA (protein kinase cAMP-activated catalytic subunit alpha)
- PRKACB (protein kinase cAMP-activated catalytic subunit beta)
- PRKACG (protein kinase cAMP-activated catalytic subunit gamma)
- PRKAR1A (protein kinase cAMP-dependent type I regulatory subunit alpha)
- PRKAR1B (protein kinase cAMP-dependent type I regulatory subunit beta)
- PRKCB (protein kinase C beta)
- PRKX (protein kinase cAMP-dependent X-linked catalytic subunit)
